GO term: urate oxidase activity
Species: Candida parapsilosis CDC317
Database: Gene Ontology annotations
Description: Catalysis of the reaction: urate + O2 + H2O = 5-hydroxyisourate + H2O2.
Identifier: GO:0004846
Parent terms: is a oxidoreductase activity, acting on other nitrogenous compounds as donors, oxygen as acceptor
Aspect: molecular function
Evidence codes: IEA electronic annotation

Genes annotated directly (1):
- CPAR2_213600 (uncharacterized protein): enables, IEA
